Organism: Danio rerio
Source: FishEnrichr library GO Biological Process GeneRIF Predicted zscore
Set type: genes predicted for the term from their co-expression with genes already linked to it

Genes (94):
- gas6 (growth arrest specific 6)
- cyp26b1 (cytochrome P450 family 26 subfamily B member 1)
- inppl1a (inositol polyphosphate phosphatase like 1a)
- myh10 (myosin, heavy chain 10, non-muscle)
- dlx5a (distal-less homeobox 5a)
- frem3 (Fras1 related extracellular matrix 3)
- ajuba (ajuba LIM protein)
- meis3 (myeloid ecotropic viral integration site 3)
- and1 (actinodin1)
- dlx3b (distal-less homeobox 3b)
- cav3 (caveolin 3)
- itga8 (integrin subunit alpha 8)
- fbn3 (fibrillin 3)
- foxc1b (forkhead box C1b)
- rpl5a (ribosomal protein L5a)
- meis1b (Meis homeobox 1 b)
- col4a5 (collagen type IV alpha 5 chain)
- sox5 (SRY-box transcription factor 5)
- gbx2 (gastrulation brain homeobox 2)
- gli2a (GLI family zinc finger 2a)
- sparc (secreted protein, acidic, cysteine-rich (osteonectin))
- myo1b (myosin IB)
- klf6a (KLF transcription factor 6a)
- nr2f1a (nuclear receptor subfamily 2, group F, member 1a)
- foxc1a (forkhead box C1a)
- fzd7a (frizzled class receptor 7a)
- ackr3b (atypical chemokine receptor 3b)
- wls (Wnt ligand secretion mediator)
- hoxd4a (homeobox D4a)
- mmp14b (matrix metallopeptidase 14b (membrane-inserted))
- s1pr1 (sphingosine-1-phosphate receptor 1)
- fgfr2 (fibroblast growth factor receptor 2)
- col18a1a (collagen type XVIII alpha 1 chain a)
- hmcn2 (hemicentin 2)
- isl2a (ISL LIM homeobox 2a)
- ewsr1a (EWS RNA binding protein 1a)
- jam3b (junctional adhesion molecule 3b)
- col1a1a (collagen, type I, alpha 1a)
- pcdh18b (protocadherin 18b)
- net1 (neuroepithelial cell transforming 1)
- bmp2a (bone morphogenetic protein 2a)
- pdgfra (platelet-derived growth factor receptor, alpha polypeptide)
- fzd2 (frizzled class receptor 2)
- dlx2a (distal-less homeobox 2a)
- dusp6 (dual specificity phosphatase 6)
- hes1 (hes family bHLH transcription factor 1)
- selenon (selenoprotein N)
- lamb1a (laminin subunit beta 1a)
- epha4a (eph receptor A4a)
- akt2 (AKT serine/threonine kinase 2)
- itgb1a (integrin subunit beta 1a)
- pax9 (paired box 9)
- alcama (activated leukocyte cell adhesion molecule a)
- slc4a4a (solute carrier family 4 member 4a)
- sdc2 (syndecan 2)
- shox (shox homeobox)
- notch3 (notch receptor 3)
- crabp2a (cellular retinoic acid binding protein 2, a)
- dla (deltaA)
- slit3 (slit homolog 3 (Drosophila))
- col2a1b (collagen, type II, alpha 1b)
- fabp7a (fatty acid binding protein 7, brain, a)
- boc (BOC cell adhesion associated, oncogene regulated)
- pard6gb (par-6 family cell polarity regulator gamma b)
- mdka (midkine a)
- nr2f2 (nuclear receptor subfamily 2, group F, member 2)
- mmp15b (matrix metallopeptidase 15b)
- gsk3ba (glycogen synthase kinase 3 beta, genome duplicate a)
- igf2bp1 (insulin like growth factor 2 mRNA binding protein 1)
- col12a1a (collagen, type XII, alpha 1a)
- slc1a2b (solute carrier family 1 member 2b)
- sox9a (SRY-box transcription factor 9a)
- col4a6 (collagen, type IV, alpha 6)
- plod1a (procollagen-lysine, 2-oxoglutarate 5-dioxygenase 1a)
- fgfrl1a (fibroblast growth factor receptor like 1a)
- col1a1b (collagen, type I, alpha 1b)
- barx1 (BARX homeobox 1)
- rab11a (RAB11a, member RAS oncogene family)
- smad1 (SMAD family member 1)
- cav1 (caveolin 1)
- tnnt3a (troponin T type 3a (skeletal, fast))
- ephb4b (eph receptor B4b)
- sp9 (sp9 transcription factor)
- zeb1b (zinc finger E-box binding homeobox 1b)
- frem1b (Fras1 related extracellular matrix 1b)
- cdon (cell adhesion associated, oncogene regulated)
- naca (nascent polypeptide associated complex subunit alpha)
- tbx2b (T-box transcription factor 2b)
- cdh2 (cadherin 2, type 1, N-cadherin (neuronal))
- hapln1a (hyaluronan and proteoglycan link protein 1a)
- dlx1a (distal-less homeobox 1a)
- yap1 (Yes1 associated transcriptional regulator)
- ascl1a (achaete-scute family bHLH transcription factor 1a)
- rpl36 (ribosomal protein L36)

Set: embryonic skeletal joint development (GO:0072498)
